resistance to chemicals: decreased (chlorhexidine digluconate)
Candida albicans SC5314, Candida Genome Database phenotype annotations

Parent terms: is a resistance to chemicals: decreased

Genes whose perturbation gives this phenotype (3):
- SFU1 (Sfu1p): null, homozygous diploid, classical genetics PMID:38415078
- MAC1 (Mac1p): null, homozygous diploid, classical genetics PMID:38415078
- SEF2 (Sef2p): null, homozygous diploid, classical genetics PMID:38415078
